Pathway: Irinotecan Metabolism Pathway
Species: Rattus norvegicus
Database: SMPDB, Enrichment Map gene sets
Identifier: SMP0000600
Note: members projected from human orthologs

Genes (18):
Pdia4 Hyou1 Dnajb11 Abcg2 Ugt1a9 Pdia6 Ces1d Sdf2l1 Cyp3a73 Ugt1a1 Abcc1 Hspa5 Erp29 Abcb1a Top1 Pdia2 Ces2h Bche
